Organism: Rattus norvegicus
Source: Gene Ontology annotations
Aspect: biological process
Evidence codes: IEA electronic annotation; ISO sequence orthology

Genes annotated directly (1):
- Lonp1 (lon peptidase 1, mitochondrial): involved in, IEA; ISO

GO term: oxidation-dependent protein catabolic process
The chemical reactions and pathways resulting in the breakdown of a protein or peptide by hydrolysis of its peptide bonds, initiated by the oxidation of one or more amino acid residues in the protein.
Identifier: GO:0070407
Synonyms: oxidation-dependent protein breakdown; oxidation-dependent protein catabolism; oxidation-dependent protein degradation; oxidation-dependent proteolysis; oxidized protein catabolic process
Parent terms: is a modification-dependent protein catabolic process
